Organism: Mus musculus
Source: Gene Ontology annotations
Aspect: biological process
Evidence codes: IDA direct assay; IGI genetic interaction; IMP mutant phenotype; ISO sequence orthology; ISS sequence or structural similarity

Genes annotated directly (5):
- Cast (calpastatin): acts upstream of or within, IGI with Capn2 (negatively regulates peptidase activity) PMID:21849499
- Ecm1 (extracellular matrix protein 1): involved in, ISS; ISO
- Eppin: involved in, ISS
- Serpine2: acts upstream of or within, IMP (negatively regulates peptidase activity) PMID:15509762; IMP (negatively regulates peptidase activity; has input F2) PMID:18398001
- Spink1: acts upstream of or within, IDA PMID:3428272

Further genes annotated to more specific terms (24):
Serpinb13 Serpina1d Serpina1e Stfa1 Timp1 Spink2 Spock3 Serpinb1b Stfa2 Spink5 Serpinb1a Serpinb1c Crb2 Spink6 A2m Serpina1b Mmp2 Fetub Renbp Serpina1a Timp2 Serpinb8 Serpine1 Gapdh

GO term: negative regulation of peptidase activity
Any process that stops or reduces the rate of peptidase activity, the hydrolysis of peptide bonds within proteins.
Identifier: GO:0010466
Parent terms: is a negative regulation of proteolysis; is a negative regulation of hydrolase activity; is a regulation of peptidase activity
Child terms with annotated genes: negative regulation of endopeptidase activity (22); negative regulation of serine-type peptidase activity (8); negative regulation of metallopeptidase activity (3)
